Organism: Mus musculus
Source: Enrichr library Allen Brain Atlas
Set type: genes expressed above or below the brain average in a brain structure
Resource: http://www.brain-map.org/

Up-regulated or higher (300):
Abhd12b Abhd16b Acsl3 ACSM2A Adamts15 Adamts19 Adamtsl2 Adarb1 Adgra1 Adra2b Afap1 Agfg1 Agr3 AIM1 Akr1e1 Aldh4a1 Amotl1 Anapc7 Ankrd34c Ankrd6 Ap2a2 Arhgef5 Arl3 Ascl1 Atf5
Atp11a Avpi1 Axin2 Bloc1s1 Bmal1 C16ORF96 C17ORF70 C17ORF80 C17ORF98 C1ORF95 C2ORF88 C4ORF50 C7ORF62 C9ORF142 Cacna1c Cacna1g Cacnb2 Cacng4 Cacng5 Calb1 Calb2 Camk2d Cbln4 Ccdc136 Ccl4
Cdan1 Cdh4 Cdhr4 Cdkl5 Cenpi Chrnb2 Chst10 Clmn Cln6 Cnn2 Cntn4 Cntnap3 Col12a1 Col25a1 Crb1 Creg1 Cspp1 Ctnnb1 Cxcl5 Cyld Dcdc2a Ddhd1 Ddx18 Cit Dipk1c
Dixdc1 Dkk2 Dnajc6 Dpyd Dpysl5 Dync1li1 Eml1 Eml3 Endou Epha1 Ero1b Erp44 Esyt2 Ets1 Evl Fah Fam20c Far2 Fcgr2b Fermt3 Fgd3 Fgf7 Fign Flnb Fryl
Gabbr2 Gabra3 Gabra4 Galk2 Gbx1 Gbx2 Gcat Rgs16 Ggps1 Gjd4 Glce Gng3 Gpc1 Gpr151 Gpr153 Grid2ip Grik4 Grm1 Grm2 Grm4 Grm7 Gss Gsto2 Gtf2ird1 Gusb
Haus1 Hemgn Hexd Hjv Hook1 Hrh3 Ifitm3 Igfbp5 Igfbp7 Igsf21 Il4ra Ilk Inpp4b Inpp5a Insl6 Ints8 Irag1 Iyd Jup Kcna4 Kcnc2 Kcnip4 Kcnj12 Kif13a L1cam
Larp7 Lbx1 Ldhd Lef1 Lefty2 LHFP Lrrc8b Lrrn2 Lrrtm1 Lrtm2 Lypd6 Maob Gckr Marco Mark4 Mast1 Mcub Mical2 Mon1b Mrps28 Mthfr Myo1b Necab1 Nfatc1 Nin
Nkd1 Nmnat2 Notch4 Nphs1 Npr1 Nrip3 Nrxn1 Nt5dc3 Ntng1 Odad2 Oprm1 Osbpl5 Pakap Pamr1 Pappa2 Patl2 Pcbp4 Pde7b Pdp1 Pgk2 Pglyrp3 Phka2 Pik3c3 Plbd1 Plcb4
Plekhg1 Pmvk Ppp1r16a Ppp1r3d Ppp4r4 Prdx4 Prkcd Prkch Prkg2 Prox1 Ptp4a3 Ptpn3 Ptpn4 Rab3c Rab4a Ramp3 Rasl11a Rcn1 Rest Retreg1 Rims2 Rims3 Rnf130 Rora Rreb1
Runx1 Rusc2 Samd5 Scai Scand1 Scgb1a1 Sdk2 Septin10 Setbp1 Sh3d19 Sh3kbp1 Shc1 Shc3 Shisa9 Shox2 Slc10a5 Slc17a8 Slc23a2 Slc25a17 Slc29a1 Slitrk6 Sntb1 Snx29 Snx31 Socs6
Spata18 Spock1 Srgap1 Stard6 Stmn4 Stx5a Stxbp6 Sub1 Syt9 Taf1 Tanc1 Tbck Tbk1 Tcf7l2 Tdrd7 Polk Tent5d Timp3 Tlk2 Tln2 Tm4sf20 Tm7sf3 Tmem150a Tmem150c Tmem236
Tnnt1 Tox Tox3 Traf5 Trpm2 Trpm6 Trpm8 Tspan4 Tubgcp6 Ubap2 Ubqlnl Ubr7 Umodl1 Unc80 Urm1 Vangl1 Vapb Xylt2 Zdhhc22 Zfp423 Zfp428 Zfp804a Zfx Zmat4 Zmym6

Down-regulated or lower (300):
Abca8b, Abcc1, Actrt2, Adam11, Adcy3, Adra1a, Adra2a, Adra2c, Aff4, Agfg2, Aif1l, Ak3, Alkbh5, Ankrd40, Ankrd9, Ano9, Apob, Arhgap22, Atf3, Atox1, Bcl7b, Bola3, Borcs8, C10ORF71, C10ORF82,
C11ORF49, C15ORF52, C17ORF67, C21ORF91, C2ORF47, C3ORF38, C7ORF34, Cpb1, Casr, Cby2, Ccdc106, Ccnb2, Ccpg1, Ccr1, Cd177, Cd3e, Cdh1, Cdk2ap1, Cip2a, Cldn16, Clip1, Clip4, Cmklr1, Cmtm3, Cndp2,
Col23a1, Col6a1, Cox17, Cpn2, Crispld2, Crtap, Cry1, Scp2, Dbh, Dcaf17, Dcun1d3, Dcun1d4, Dele1, Dgkb, Dkkl1, Dmgdh, Dpf2, Dppa5a, Dse, Dvl2, Edn3, Eif2ak1, Elmod1, Entpd6, Eps15l1,
Erap1, Eri2, Erlin2, Evc2, Fabp12, Fam78a, Fam98a, Fanca, Fbxl20, Fcrl1, Fetub, Fut1, Gad1, Galk1, Ganc, Garin1b, Gcgr, Gdf9, Gdi2, Ghsr, Gltpd2, Gmfb, Gmppb, Gpatch8, Gphn,
Gpx6, Gstm5, Gtf3c4, GZMH, Hck, Heyl, Hmg20b, Hmox1, Hnf1b, Hnrnph2, Hpn, Hspa14, Hspb2, Htra1, Hyal2, Hycc1, Ido2, Igf2bp2, Igf2bp3, Igsf3, Ikzf5, Il11ra1, Il17rd, Ilf2, Insm2,
Kcnc4, Kcnip1, Kcnk13, Kcnv2, Kifc1, Klhl15, Krt34, Larp4b, Lat, Lcn12, Lefty1, Letmd1, Lifr, LOC100505478, Lrrc58, Lrrn4cl, Lsm4, Luc7l, Lxn, Lysmd1, Magea10, Mapre1, Marchf10, Mark2, Mat1a,
Meis2, Mfsd2b, Mindy2, Mlec, MMP23B, Mocos, Mppe1, Mrps6, Mst1r, Mtf1, Mthfd2, Muc6, Myoc, Nfxl1, Niban1, Nrap, Numa1, Oaz2, Olfml2b, Omd, Otud6b, Pabpc4, Parm1, Pawr, Pdcd11,
Pdzk1, Pfdn1, Pfkfb3, Phlda2, Phtf1, Pif1, Pkig, Pla2g10, Pla2g2d, Plaat3, Plag1, Plcz1, Pnkd, Poc5, Pofut1, Pold3, Prelid3a, Rax, Prpf4b, Psenen, Pskh1, Psmd10, Ptgr1, Pycr3, Qtrt2,
Rapgef3, Rbbp8, Rcan1, Rel, Rfk, Rnf170, Rnf213, Rorc, Rps20, Rrp36, Rundc1, Samd4, Samd8, Scamp3, Scg3, Sdcbp, Serpina5, Serpine1, Serpini1, Sf3b3, Sftpa1, Sftpd, Shcbp1, Shkbp1, Shroom2,
Sigmar1, Sipa1l1, Six1, Skic3, Slc16a14, Slc19a2, Slc26a6, Slc32a1, Slc35b2, Slc44a1, Slc45a3, Slc7a14, Slc7a2, Slc7a6, Smarce1, Snrnp27, Snrpb2, Snx7, Socs5, Spata13, Srgap3, Ssbp2, Stab2, Stat5b, Svip,
Sytl5, Tab1, Taok3, Tcerg1l, Tcirg1, Terb1, Tex2, Tgfbr3, Thbs1, Thoc2, Thrsp, Tigd5, Tmem140, Tmem147, Tmem218, Tmem26, Tmem37, Tmem65, Tmprss6, Tnfaip8l2, Tnfrsf12a, Tomm40, Tor1b, Tpk1, Tpp1,
Trappc2, Trh, Ttbk1, Tufm, Uba1, Ubash3b, Ube2b, Ugp2, Uimc1, Ulk4, Unc5a, Ush1c, Vgll4, Wdr73, Xpr1, Yju2b, Zbtb25, Zc3hav1, Zc3hc1, Zcwpw2, Zfp24, Zik1, Zmpste24, ZNF567, Zng1

Gene list: Intermediodorsal nucleus of the thalamus
